Organism: Homo sapiens
Source: Enrichr library lncHUB lncRNA Co-Expression
Set type: genes whose expression correlates most with the named gene across public RNA-seq samples
Resource: https://amp.pharm.mssm.edu/lnchub/

Genes (100):
UNC93A INHBE GC SLC38A4 ITIH4 TTC39C A1BG CFH HJV INHBC CPB2 AFM A1CF TMPRSS6 PAQR9 APOC2 PROC GAMT APOC4-APOC2 PON1 TFR2 ERICH5 DAO AMBP CREB3L3
ASGR2 APOM PLG SERPINF2 GPLD1 ABCG8 HAL ALB SLC38A3 SLC30A10 APOC3 SLC51A GLYCTK C8B TM4SF5 SARDH GBP7 F10 ITIH2 RTP3 SERPINA10 MST1 PRSS48 PLGLB1 CRIP3
CYP3A5 HRG F12 ASGR1 ANG VTN TF PGLYRP2 KLKB1 APOB PRKAB2 PIPOX C4BPB F7 GOLT1A SLC22A9 KNG1 PLA2G12B SPP2 SLC10A1 ITIH1 MLXIPL FETUB SLC22A25 ARG1
CFHR1 F2 APOA1 AGXT SERPINA4 CFHR2 C8G ABCG5 ABCB4 APOH APOA2 ITIH3 PFKFB1 ANGPTL8 F13B SERPINC1 SERPIND1 UPB1 SLC22A7 SMLR1 APOC1 CYP2D6 SLC2A2 CHST13 C5

Gene set: LINC00222
